microRNA set: histamine uptake (GO:0051615)
Species: Mus musculus
Database: miEAA, GO Annotations indirect mature

microRNAs (5):
mmu-miR-24-3p, mmu-miR-297a-5p, mmu-miR-340-5p, mmu-miR-362-5p, mmu-miR-694
